Organism: Homo sapiens
Source: DSigDB
Evidence: Therapeutic Target Database

Inhibitor (5):
- LCK (LCK proto-oncogene, Src family tyrosine kinase)
- FGFR1 (fibroblast growth factor receptor 1)
- PDGFRA (platelet derived growth factor receptor alpha)
- PDGFRB (platelet derived growth factor receptor beta)
- SRC (SRC proto-oncogene, non-receptor tyrosine kinase)

Compound: PD-0173958
